Organism: Schizosaccharomyces pombe
Source: PomBase single-locus phenotype annotations

Genes whose perturbation gives this phenotype (1):
- cfr1 (CHS5-like protein Cfr1): cfr1delta (deletion, microscopy) PMID:34349749

Phenotype: increased protein localization to pre-vacuolar endosome
A cell phenotype observed in the vegetative growth phase of the life cycle in which the localization of a protein to pre-vacuolar endosome  is increased.
Identifier: FYPO:0008348
Parent terms: is a abnormal protein localization during vegetative growth
